Gut, Embryonic stem cells
Homo sapiens, singleCellBase

Papers: Defifining the Teratoma as a Model for Multi-lineage Human Development
Tissue: Embryonic stem cells

Markers, PMID 33152263 (6):
- FOXJ1 (forkhead box J1)
- PAX9 (paired box 9)
- HHEX (hematopoietically expressed homeobox)
- SOX2 (SRY-box transcription factor 2)
- CDX2 (caudal type homeobox 2)
- CDX1 (caudal type homeobox 1)
